# lacosamide

Organism: Homo sapiens
Source: DrugCentral

Targets (14):
- CA3 (carbonic anhydrase 3): pKi 6.43; enzyme
- CA2 (carbonic anhydrase 2): pKi 6.48; enzyme
- CA12 (carbonic anhydrase 12): pKi 5.43; enzyme
- CA4 (carbonic anhydrase 4): pKi 6.28; enzyme
- DPYSL2 (dihydropyrimidinase like 2): enzyme
- CA1 (carbonic anhydrase 1): pKi 6.44; enzyme
- CA6 (carbonic anhydrase 6): pKi 6.39; enzyme
- CA13 (carbonic anhydrase 13): pKi 5.92; enzyme
- CA5B (carbonic anhydrase 5B): pKi 6.47; enzyme
- CA7 (carbonic anhydrase 7): pKi 5.35; enzyme
- CA14 (carbonic anhydrase 14): pKi 6.33; enzyme
- CA5A (carbonic anhydrase 5A): pKi 5.34; enzyme
- SCN9A (sodium voltage-gated channel alpha subunit 9): blocker; mechanism of action; pIC50 6.74; ion channel
- CA9 (carbonic anhydrase 9): pKi 6.45; enzyme
